TEAD1 (TEA domain transcription factor 1)
Homo sapiens, ChEA3 tissue library, retina

Content: genes co-expressed with the factor in samples of this tissue

Co-expressed genes (300):
OSBPL3, AGPS, NSMAF, EDEM1, RAI14, DNAJC13, RPE, PRKCI, ANKRD13A, PABPC1, TGFBRAP1, G3BP1, OXSR1, MSANTD3, TUFT1, ATP13A3, SPDL1, MEX3D, DOCK1, BCL10, NAV2, GNPTAB, PAWR, STK38, TRIM5,
NECTIN3, ATP8B2, MOB1A, RCOR1, ZDHHC20, ELL2, CDV3, CPOX, SMC2, AC093724.2, AC093616.4, REST, CYTH3, UHMK1, METAP1, MPZL1, SMC5, AMMECR1L, FAT1, PALM2AKAP2, IKBIP, CCDC50, EXT1, ARHGEF10, WDR36,
MAP7D3, PKD2, CAPN2, CTTN, RBM7, CORO1C, LUZP1, GNG12, UBA6, DCBLD2, LARP4B, RGMB, AJUBA, REXO2, PARP4, FRMD6, DOCK5, TMEM43, PPP2R1B, SH3BP4, PALLD, RAD18, IPO8, SEPTIN2, ADSS2,
PDCD6IP, GSDME, CCDC18, WASHC4, OTUD6B, NAA50, RND3, DIAPH3, TMEM263, NR2F2, PI4K2B, LRP1, FAM86DP, CACUL1, PXDN, ASCC3, WEE1, LRP12, PHLDB2, ATL3, OPN3, ERGIC2, ACTR3, CLCF1, SPEG,
DENR, CDK6, SH3RF2, GNPNAT1, ZNF703, CDH24, ENC1, ZBED6, BDNF, ADAM9, TP53, LRRFIP2, MRPL19, RAB10, RP11-589M4.4, TMEM181, TFDP1, ABRAXAS2, BAX, CENPE, SYNCRIP, MAP4K5, CATSPER1, NDST1, BMP1,
FAM120A, BMAL2, AIDA, LIMS1, CDK2AP1, FHIP2A, GATA6, TEP1, MYH9, ASAP2, CAPZA1, LINC03124, CSNK1G3, CLIC4, MASTL, RAD50, SSH1, USP40, DR1, ZBTB2, SPCS3, RNASEH1, LRRFIP1, MAPK14, PHLDB1,
PDLIM1P4, HTR7P1, CCND1, OTUD4, ACTR2, CASP6, FAM114A1, TMEM131L, RIC1, ARPC2, KRT80, IQGAP1, TMEM217, NEDD1, PANX1, SMC4, CALU, ACTN1, LOX, RRAS2, USP14, SLC35B3, RNPEP, PABPC4, ERGIC1,
KCTD9, CD2AP, EIF2AK4, KIF20B, FAS, VPS4B, PPRC1, AC234582.1, RPL23AP64, ARPC5, CHUK, PPP2R2A, EIF3A, DLC1, ADAM12, AC093162.5, PAPSS2, ITGB1, SKIC3, TMX2P1, SKA3, RDX, ADAM10, GALNT7, TMEM65,
NEXN, SERP1, ADAMTS12, MLEC, HCG4P3, ERLIN1, IL12A, TRIM59, RAP2B, TCF3, ATOSB, CMTM6, TMEM87B, PLK2, SEC24D, UGCG, TMEM165, MCUB, FLNA, ALCAM, SNX7, GLIPR2, MAPK1IP1L, TRIM6, RAC1,
ALDH1B1, ZNF367, SMIM15, TPM4, FJX1, TWIST1, AP4E1, MOB1B, OSBPL8, LEMD2, TAGLN2, FHL3, CDCA2, TUBB6, HS3ST3A1, ARHGAP17, CIP2A, ENTPD7, DCBLD1, CNN3, RAET1K, TCEA1P4, TMA16, CCDC9B, PDS5A,
TMOD3, ACTN4, LATS2, INSYN2B, GGH, GTF2E2, PRPF40A, PDGFC, SMAD5, MSC, LGALS2, LAMC1, PKP2, RECQL, ABCE1, CHRAC1, TMEM123, KMT5A, ACOX3, DDIAS, STX2, ANO10, ARMC1, NMU, MARCHF4,
SMPD4, CKAP2, HEATR1, ANKIB1, ELK3, LTV1, TYMS, PHACTR2, UACA, TGIF1, LRR1, TACC3, SGO2, POP1, GLIPR1, HACD2, RALA, SEPTIN11, SSR3, SLC45A3, CRIM1, ZMAT3, TGOLN2, PDLIM7, TRAM2
